Transcription factor: MEF2A (myocyte enhancer factor 2A)
Species: Homo sapiens
Database: ChEA3 tissue library, liver
Content: genes co-expressed with the factor in samples of this tissue

Co-expressed genes (300):
SECISBP2L, MAP3K2, USP47, TMX3, PJA2, PDE8A, MTMR10, ZNF24, NPHP3, TAB2, CEP120, FHIP2A, KPNA1, ZMYND11, HECTD2, IPO8, AFF4, ITCH, AKAP11, QKI, ARHGAP21, WDR26, PDLIM5, FERMT2, MKLN1,
YTHDC2, NUMB, FNDC3A, ZC3H7A, ZDHHC21, PUM2, WASHC4, AP1G1, TNKS2, PKN2, SYNJ1, ZKSCAN8, ATG2B, CCNT2, ANTXR2, STAM2, LIG4, MON2, XRN1, LMAN1, FBXO11, BIRC2, BMPR2, SCAF11, SMAD4,
DCUN1D4, USPL1, HIPK3, KLF12, SPAG9, TBCEL, GABPA, VWA8, MYO1B, ZSWIM6, MPDZ, CUL4B, MCC, MSANTD2, TPP2, CREBRF, UBP1, BNIP2, DICER1, ARHGEF12, USO1, ATP13A3, OTUD4, TUT7, DMTF1,
MAPK8, USP12, TTC17, NHLRC2, MYSM1, DOP1A, RAI14, RABEP1, PRKAA1, ZCCHC2, ZFP91, TNKS, ZFYVE16, SRSF11, SS18, MALT1, RNF111, RANBP9, GPBP1L1, MED14, PSD3, MARF1, TRPM7, RBM26, RBBP6,
ZC3H12C, ZNF25, PPP3R1, SLAIN2, RUFY3, SATB1, RAB14, PPP4R3B, PALS1, RGPD6, FNBP4, SCYL2, BPNT2, CLOCK, NECTIN3, SNX1, SPRY3, LARP4, IKZF5, BICRAL, OGA, ATXN7, N4BP2L2, AGO4, MBTD1,
WDR11, RELCH, DPP8, CLK4, SLK, SMC5, KLHL24, BLTP3B, SEC24B, FEM1C, RP11-192M23.1, GTF2A1, PLEKHA1, LATS1, LYSMD3, PICALM, PATL1, PPM1A, CCNY, PRKD3, KRIT1, ABCA6, ZDHHC17, KCTD9, STK38L,
ATOSA, RBAK, ABCA8, PPP3CB, B4GALNT2, PTAR1, ZNF654, PNISR, POLI, PHF10, IFNAR1, MAN1A2, RICTOR, DYNC1LI2, ZBTB38, AFTPH, TNRC6A, QSER1, DOCK5, ZEB1, A1CF, CREBL2, ARHGAP31, MLLT10, KLHL20,
CGGBP1, CNOT6L, SERINC1, IL13RA1, UBE3A, CELF1, DIXDC1, ABCA9, FKTN, SETD7, PPTC7, MARCHF6, NF1, SPATA13, CYLD, BACE1, ZMYM6, SLC7A2, FGD4, PAFAH1B1, UBR3, PCNX1, ABI2, FCHO2, HECA,
CEP170, DLG1, ITSN1, MTUS1, CCDC14, RAPH1, PLSCR4, AHR, ATXN1, ZNF10, DIS3, WDR44, TTC14, WAC, FBXL3, LRCH1, PURB, NR1D2, LARP1B, GOLGA8N, CCDC39, KLF7, ZNF621, ERCC5, ZBTB44,
NR3C1, LUC7L2, KLHDC1, LYST, SEC63, RALGPS2, REV1, PPP1R12B, ATP11C, RORA, FRMD4B, PPFIBP1, F9, SEPTIN10, GNG12, RNF152, CREBZF, TLR4, MTX3, SMARCA2, ZRANB2, SENP6, WWC2, PDCD6IP, LMBRD2,
KATNAL1, TIA1, RBM25, ZNF655, UBA6, USF3, TENT2, ANKIB1, FCHSD2, TRAPPC8, FLT1, SPG11, NCOA3, CSNK1G3, SAMD8, KLHDC10, RASSF8, ITGA1, GYS2, ZBTB11, PRPS1P2, ZNF510, CSGALNACT2, NR2C2, GOLGB1,
MARCHF1, RBFOX2, KDM7A, EIF4G3, GNAQ, SERINC3, TCF12, CTC-493P15.2, ZNF326, C6, NFIB, CALD1, HP1BP3, RP11-632K20.7, C5orf24, RIPK1, HCFC2, ABCA10, OSBP, AKT3, ZFC3H1, ZNF148, EVI5, USP25, PAPSS2
